Gene set: receptor guanylyl cyclase signaling pathway (GO:0007168)
Species: Drosophila melanogaster
Database: FlyEnrichr library GO Biological Process GeneRIF Predicted zscore
Set type: genes predicted for the term from their co-expression with genes already linked to it

Genes (78):
ago, Ask1, BicD, Brca2, Cenp-C, Chd1, chif, ck, cno, Cp190, CtBP, DCP2, Dcr-1, Dhc64C, dia, disp, dlp, dom, Duox, dx, Dys, E(bx), EcR, eIF4G1, elg1,
enok, Ephrin, Fs(2)Ket, fwd, gig, Girdin, hang, hop, Hsf, Ino80, jumu, Kdm5, kis, klar, kug, l(2)gl, lola, mbc, Mi-2, msl-1, Mgtor, Nipped-A, nito, Nup153, Nup358,
PlexA, PlexB, Polr2A, polybromo, Ptp69D, pzg, raptor, RhoGEF2, rictor, Rme-8, rno, Rok, sdk, Sec16, Sfmbt, shg, skd, sl, Slik, SoYb, Spt6, ssp2, Taf1, Tak1, Tl,
Top2, mTor, Tudor-SN
